outer CP in primary auditory cortex
Homo sapiens, Harmonizome dataset Allen Brain Atlas Prenatal Human Brain Tissue Gene Expression Profiles

Set type: tissue
Association: gene-tissue associations by differential expression of gene across tissues
Measurement: gene expression by microarray

High expression (948):
SLC19A4P, MARCHF1, FJX1, FERMT2, SMPDL3A, ADD2, LOC646719, CUX1, KLHL8, KIF16B, GPR132, ZDHHC2, ZNF414, AICDA, RAP2B, RTP3, DRC4, ANTXR2, TICAM1, PDAP1, UBQLN4, TMEM95, PAX7, FABP7, PCSK2,
LTBP2, KLHL4, NDEL1, KRT16, NALCN, TNKS2, PRR16, STK31, ATXN7L1, SLC19A2, ZFAND5, RBM24, LRRC2, FLJ25758, CLCN1, DYM, EIF2AK3, NOX5, MRPL10, ATP1B1, C6orf47, CAP2, ANKRD34A, HEATR5B, C1orf115,
PCDHB14, HSFX1, MATCAP2, SYNE1, SPMIP9, GNA15, ARRB2, SOWAHC, YPEL3, PITX1, UTP25, EXD3, TESK2, CXCL6, KRT4, DTX3, LINC00622, PPFIA2, DMRT1, AGO4, SMARCA2, PARG, ZNF532, DDX49, ITPR1,
DBNDD1, CELA3A, PRCC, SDK1, TLE1, MAML3, MAN1C1, TEDC1, RRM2B, LRRIQ3, FBN3, RXRB, NCOA1, DYRK2, SERPINB8, SAT2, UBTF, CDC5L, MST1R, MMEL1, ING2, GPRIN1, LILRA4, PABPC3, COQ8A,
SLC44A5, RNF32-DT, CFL1, GLYR1, EARS2, RNF166, RAB29, TOMM34, TARS3, TSPO, REC8, MC5R, DACT1, KIFC3, LOC100132005, DAAM1, CSKMT, ISYNA1, MOSPD2, TRIM27, ABI2, CTC1, THG1L, SPTAN1, TERF2,
PPP1R18, PTGIS, POLR3A, UBE2G1, ZYX, SAV1, LOC731157, FAM131B, TBC1D27P, FLG, SYBU, FRZB, MRPL45, KLHL22, TTI1, NEURL4, DTX4, DCTN2, ZNF300, LEFTY2, GTF2H4, ZNF766, CCAR2, MYT1L, USP46,
APOA4, RAP1GAP, PTPN13, CRIP2, NR4A2, SCYL1, MEPE, TDRD7, ZCCHC8, L3MBTL3, LRRC45, ST3GAL6, KLHDC3, RBMXL1, EEF1A2, DRAP1, ATN1, RHOU, ARL10, CD96, AIRIM, CC2D1B, FAM241A, HNRNPLL, PAK5,
THBS1, TYW5, SH2D4B, ESS2, MAPK8, ACD, POLD2, FARSA, VPS33A, GPR173, TRIM65, STAU1, TRPV4, SGTA, CTAG1B, MCMDC2, KHDC3L, HEATR1, QRSL1, DYNC1I1, PES1, ACTN3, TOX3, TNFAIP2, GALNT8,
LCE3D, SPANXN2, CORO1B, THAP11, TNNI3K, PTPRK, FAAP100, GDI1, RPL7L1, MLF2, LRFN2, NANOGP1, ARHGAP15, CCDC166, KCNH5, RCC1, SOSTDC1, NUB1, PISD, GRAP2, F8A1, LGALS8, PTPN9, PPP1R11, THSD7A,
DAZAP2, MIER3, RUSC1, LOC100131510, MARK1, TSEN2, PCDH11X, RPUSD4, ZBTB49, DLST, EIF4B, RBM6, TRIM16L, C9orf78, AGFG1, ZNF343, EXOSC10, MYO1D, TAF5L, LOC100129917, CAPN1, EIF4BP3, BCL2, SLC11A2, SEPTIN5,
MRPS2, MIR663AHG, OXCT2, CNOT10, CTTNBP2NL, CLIP3, PTPN2, LEMD3, PDZD4, BANF1, ARRB1, SNX7, FRMPD4, SRGAP1, MAPK3, KRT80, CAPRIN1, GPATCH3, GMIP, ZNF282, RBMY1A3P, NECTIN3, RHOQP3, SRM, TTC24,
ZNF211, MRPS34, TCF20, SREBF2, RNF214, APLP1, TOP3B, ATRN, BRD9, PCDHB7, SNRNP70, EFNA3, CHN2, USP20, UBA1, ZNF507, CCDC28B, FMNL1, RSL1D1, NUDT10, NKPD1, IGSF8, MRRF, MED22, ZNF418,
SHF, ERAL1, TSTD2, CIZ1, PKDCC, SEMA4A, PKM, EIF2B2, NEXN-AS1, TRIM50, NFKBIL1, CTDNEP1, INO80B, GTF3C5, DOK5, PPP2R1A, MACO1, FUNDC2, GPHN, TMEM102, MINDY3, TP53RK, TTLL1, ACTN2, MARCKSL1,
CYTH2, CALHM3, DDX24, MAP3K12, PID1, KDM1B, AP1AR, DDX5, AP1M1, WDR82, ZNF32, STX5, HTR1A, SMTN, OSBP2, PXT1, TOR1B, VPS52, ANKMY2, VHL, EIF4A1P4, C2orf81, MAP6, LINC01521, PAK2,
SMYD5, RAB4B, ARFIP2, CAPNS2, TRAF4, LETMD1, UCA1, UBQLN1, CAPNS1, MED16, FEZ1, UNC5C, PPP5C, TMEM101, WBP2, RBFA, LOC650157, ZFPL1, ADISSP, RNF40, MEN1, NXF1, FAM89B, CCT3, SNX32,
XRN2, DIP2C, NRBP1, BCL6, PGD, TECTB, SENP3, ZNF749, PWP1, VIPAS39, RNF17, CNNM3, SSX9P, MACROD1, AGAP2-AS1, RNF25, FDFT1, NAB2, CDC42EP4, MAGEA5P, NCOA6, MON1A, SLC2A14, ARL8A, SYT4,
JMJD1C-AS1, PRAMEF1, HNRNPAB, KDM2B, NOC4L, PANK2, SHISA2, MED25, ASCC2, STMN4, USP19, EIF2AK1, FHL3, RNF123, PLLP, RASGEF1C, LRSAM1, LOC645195, LOC727799, CCT6A, GNL1, PARP2, SLC19A3, IFFO1, KRTAP9-3,
NFKBIE, DAPK3, KDM4C, PRPSAP1, MED12, CBLL1, RSPO2, SLC26A8, PSMC5, FAM50B, MC1R, POR, PCIF1, COPE, PPM1G, STIP1, RAB5B, DEDD2, NPY1R, B3GALT1, CYP4F8, PGBD5, PA2G4, TUBBP6, CCDC86,
EML1, KCNK7, UBL7, HEXD, SERPINB4, MAGEF1, RTN2, TYRP1, FN3KRP, LOC100129034, GGT2P, ZSWIM6, CLNK, PCDH11Y, FCRL1, CHST11, SEMA6C, SEH1L, ANLN, NEO1, R3HDM1, TNRC6B, ZBTB45, ATIC, ATCAY,
CLPTM1, ENTR1, CEP170, PTCD1, NXNL2, TAB1, EWSR1, DENND6B, BTBD9, DDX56, EIF3E, ST6GAL2, DTNB, HTRA4, ZNF79, TMEM150C, ZFYVE19, EMD, FOXRED1, QARS, ST3GAL1, DNAJC21, G6PD, ARFGAP2, RASL11B,
ISX, ATP13A1, VPS16, MPL, TBCCD1, JMJD7, PAQR4, STC2, RAB40A, INSR, LRRC20, GNAO1, ADAMTS20, FLJ45248, IPO7, GIPC1, ENOX1, FKBP4, CTBP2P5, C1orf159, MRPL3, ZNF76, BRME1, ZNF827, PCYOX1,
KLF11, SELENOS, NUDT11, CHKB, SPRR1B, TMEM131, HMG20A, RND1, HEATR3, GALE, HCFC1, KIAA0087, CFAP100, ZNF574, AFMID, KIFAP3, AGRN, ACTG1P4, ELMO1, PPP1R8, CCDC120, NEU1, CUL1, PCID2, DPYD,
NSUN6, TMEM240, NUP88, DVL3, FRMD3, FAM32A, TBC1D30, CACNB3, DNAJC17, UBE2R2, HSPC081, EXOC2, EPS15L1, MIR1-1HG, VARS1, LRRC47, ABCF2, PAK4, DUSP28, LPL, KIF3C, CORO1A, SCN4A, SF3B2, LOC100287590,
MVK, AMPD2, ARID1A, EIF1B, TKT, NADK, TAL2, KATNIP, TOP2B, SUN2, DPPA2, KCNS1, RAB40B, RALGDS, AARS1, LARP6, LINC00052, ZNF581, INO80E, HARS2, NPC1, USP27X, RAP1GDS1, IWS1, HTR7,
TLE3, LOC645181, C11orf68, VPS28, SIRT7, TECPR1, POLR1E, PRPF19, PCSK7, GRINA, PTOV1, BEGAIN, ATF4, VTN, RRP1, CHMP6, ELP3, ASB10, CARMIL2, MAPK8IP1, LOC100506282, REP15, MPG, MZF1, BAG5,
LOXL3, NUDT4, TRPC4, LUC7L, COG6, EXOSC5, ZNF697, MEOX1, RAPGEF2, ATP6V1E1, IRF2BPL, HIPK3, ZKSCAN4, AXIN1, CCDC112, MCTP1, NAPRT, TRAP1, EXOG, TNS4, SUPT5H, PRSS16, MRPS6, ZNF428, DNASE1,
NHSL1, CHSY3, EEF2, GPATCH1, HGS, TRAPPC1, TALDO1, TGFB2, WDR24, DHX36, TPST2, LRRC7, TAFA1, CCBE1, FBP2, FASN, HPS4, TMEM121B, PPP2R5D, INO80, DCAF10, NOL4, GSTA4, FLRT2, SEC31A,
USP21, FRMD5, LINC01599, ZMYND8, YPEL1, GEMIN8, MAST1, SOX12, ZFP30, KDM4B, ITGB6, KYNU, PCED1A, PGLS, TRARG1, TSPAN14, ACLY, KBTBD4, KCTD7, ARHGEF2, BRPF3, MTMR9LP, PIAS4, USP35, LEO1,
CLUHP3, TUBB, INHBA, AP5Z1, ARMC6, ADAT1, SETDB1, E2F4, PSMG4, OTUD4, KLHL17, CRK, TUBGCP2, DEFB103B, PABPC1, LSM14B, LRRN3, ARHGAP32, FUT5, ZBTB18, ZNF585B, TRMT1, CDSN, MICAL1, DDX4,
ISM1, FBXO44, POLL, IGFBP4, WDR74, NELFB, HMSD, LDLRAD3, HNRNPUL2, OXA1L, CEP170P1, CSNK2A2, NIPSNAP1, JMJD7-PLA2G4B, CIMAP1A, FOXA2, FXR2, DPH5, TMEM185A, CELF3, OR1I1, FURIN, IFT140, GRAMD1A, CDK18,
DAB1, TOMM70, ART5, EIF2B5, PDXP, PRKAB2, YWHAEP5, NDUFS2, SNX9, RBM19, HDAC5, CRMP1, TFIP11, AP3B2, AMACR, FLJ40712, MIEF2, LOC646670, FKBP1A, RAD50, RNF150, RBBP4, C6, SAMHD1, ARPC1A,
ELK1, UNKL, LOC100129484, IDH3B, RNF113A, SCNN1B, SRF, UBE4B, KAT5, CSMD2, NUDCD1, CFL1P1, YWHAE, THAP7, YPEL4, PPP1R12C, KIF21B, LOC100130357, DCAF1, SLC26A4-AS1, MAGEB16, SLC4A1AP, PPP2R5A, GBA2, SEMA3F,
UVRAG, KMT2B, RSL24D1, KAT8, ACSS2, TIGD2, ALPL, STK4, DYNC1I2P1, SIX6, NEIL1, TMEM43, PICALM, VN1R10P, SLC39A4, SEC14L1, GAS7, GNAZ, SART1, ZPR1, COMMD2, PRRC2A, SLC27A3, ZNF142, NOA1,
OR2D3, EDIL3, H2BW4P, SESN2, SUGP2, ANKRD13B, TAS2R14, FDCSP, PUS1, TRUB2, CBFA2T3, PRKAR1B, PRKAA2, XPO5, OVCA2, GRIP1, RTL8C, CNTNAP3P2, METTL13, MORC1, TTTY7, DCAF5, ZNF48, CACNA2D1, HPS6,
NOS1, SEMG2, GPR85, PROP1, NEUROD6, BRPF1, NOB1, C11orf71, GPR161, SIAH1, RAP2A, HTRA2, MADD, ZMYM3, GSR, PLD6, ZNF18, MFHAS1, LOC100129321, MARCHF8, SH3BP2, QTRT1, RTN1, MRTFA, TBC1D17,
LOC407835, LOC728739, WWC1, ZNF804A, SLPI, TOP6BL, PRMT5, FAM201B, ARPC3P3, SBF1, AMTN, SBF2, VMA12, CELSR2, ATP5MC2, TSSK6, GAS2L2, OR5M3, DEFB104A, MTX1, PHF23, HSP90AB1, GTF2F1, ZBTB7C, MYH13,
KHDC4, EIF4A1, LOC148709, FSIP1, PRPSAP2, UNC119, TIGD7, EPHB6, RAMP2-AS1, MAP7D1, APBB3, EXOSC2, VPS53, PUS7L, AP2M1, ITCH, GMPPA, HNRNPDL, CCDC71L, ZNF589, DEPDC5, LINC02875, LOC100130331, KPNA1, HIVEP2,
ADGRL2, TTC4, PFN1P2, ZBED2, TMEM250, WDR76, PODXL2, UNC5A, CNKSR2, UBP1, GATB, COG5, U2SURP, FUS, KLHL40, ZMYND19, EIF3L, DCTN3, CBLL2, RIC8A, GSDME, LOC391334, IST1

Low expression (624):
PLAAT3, FAM162A, UTRN, SLC16A3, ACOT13, BAG3, ANAPC16, DCUN1D2, TACC1, RFX5, ADORA2B, IGSF9B, FSTL5, SERPINB9, JAG1, UHRF1, DPY19L1, DMD, CREM, EHD4, TM2D1, KIAA1671, FKBP14, PDGFB, SEM1,
FLI1, CCDC25, ANOS1, MAOA, TANC1, NT5DC1, ERBIN, SLC2A1, RNASE6, MICB, SAMD4A, CEP112, HIBCH, ITGB2, FGF1, CD68, VAV1, GMPR, BPGM, CNKSR3, XYLT2, SLC18B1, PADI4, TPCN1, CDH1,
CDA, HLA-G, SERPINB1, POLR3B, RADX, SAMD13, PBXIP1, EFNA4, MT1H, GYPC, ICAM3, CCN1, C1R, ACADSB, PRCP, MICOS10, MIR4435-2HG, PPP1R3G, ATP2B4, DYNLT5, GNG4, GARRE1, TRPM2, MGST2, INPP5D,
TP73, AKAP12, SPOPL, VASP, BORA, EVI5, PAPSS2, TNS3, CXCL16, HLA-J, CFAP298, MS4A7, HSDL2, NCF2, SLC17A5, HEY2, THSD1, AGTRAP, HBE1, APCDD1, ARHGAP12, SMCO4, VANGL1, ANGPT2, ITGAV,
SLC30A5, HBG1, LPCAT2, FSTL1, FAM215A, CAMKMT, CDC14B, ZBTB26, TGFBR2, CFAP300, TGOLN2, CFAP210, CLGN, CENPK, RGN, PLAC9, TNFAIP3, TAL1, MT1X, CDKN2A, PPIC, FOXJ1, SOCS1, ADGRG1, PNPLA4,
CYBA, FAM43A, TRIB2, CD300A, ITIH5, CDKN3, CGNL1, QPRT, CYB5A, FBLN5, KIF15, FHOD1, HBB, TEK, YIPF7, ARHGAP6, SMAD6, SCPEP1, UFSP2, HPGDS, EML4, COL5A1, NLRX1, KDSR, SLCO2B1,
GPER1, DAD1, MT1E, SFMBT1, C5, CKMT2, CLTRN, LEPROT, IGFBP7, SELENOK, SYTL2, BMP2, KCNQ1, QKI, ADRB2, KLK5, MSTN, IFI16, SPP1, OTUD1, GPR34, ZIC3, GRIN2C, PYGM, LMOD1,
C1orf53, MSRB3, LILRB4, SAMSN1, ZFP36L1, C3AR1, PGM5-AS1, MYT1, SYNDIG1L, GNG11, GABRE, VSTM4, GAB3, LOC100128239, DBI, ZMAT3, CFAP74, MT1B, PMP22, ELF4, MT1G, CD19, PARP14, COL26A1, SH3BP4,
AIF1, GXYLT1, C1orf54, TCF7L2, CX3CR1, INKA2, CHST7, KLHL5, HMMR, MT1A, DDIT4, LRRC75A, RWDD1, IGSF1, KRR1, SLC25A48, FAM3B, KDR, FHL5, CSF2RA, SPINK8, GPR146, GOLGA8EP, PALD1, IFI6,
CHD7, TFF3, UNC119B, LOC100131564, LINC03124, PODNL1, PLXDC2, PARD3B, PTAFR, ACY3, DCAF8L2, PLSCR1, ZNF790, HEMGN, CDC50A, LOC100131294, NPTX2, PEX19, MGC16275, LY86, TREM2, RGS10, RAB37, VAMP8, MARCHF10,
HBG2, IL17RA, ACAP2, FGFR1OP2, CKAP2, OAS1, SOX2-OT, IGSF5, MKKS, CD55, ETS1, CARD6, CMTM6, SELENBP1, GMFG, F13A1, LAPTM5, RINL, FCGR3A, MT1L, LCP1, CDS2, APOL2, QRFP, TTR,
MYOF, ANK1, DNAJC24, LINC01465, SLFN11, AMPD3, EMCN, KANK1, GINM1, CCDC160, OXTR, EPAS1, ARHGAP24, GASK1B, IRAK4, CYTOR, MMP2, CYBB, TYROBP, MAP7D3, PGM3, C3, LRIG1, PAQR5, SILC1,
C16orf96, PLA2G7, CSF1R, LINC00926, LRP10, LOC401176, TP53TG1, SMO, RSPH1, ZNF474, LIMS1, EPHA5-AS1, HCK, FCGRT, CMC1, CD59, SLC35D1, WWC3, TBXAS1, SEMA6A, KCNJ10, ASAP3, RAB8B, SPRY4, RIMOC1,
HBZ, ETFDH, FCGR1BP, NPL, LRMDA, CCN5, MRPL22, TRIM29, PON3, SPARC, PF4, CBL, SAT1, RBPMS, LOC344593, PTAR1, IFIT2, HLA-DPA1, STT3A, PRKCQ-AS1, SLC16A9, HRH1, CFAP418, COL5A2, SLC35F4,
STK32A, SRP14P1, RAPGEF6, SLC2A5, ATP1A2, COLEC12, TSR1, RUNX1, HLA-E, KDELR2, EPB42, RAB13, NDUFA6, BCORP1, OR8G1, CA13, LAPTM4B, PYGL, KAT2B, NMI, CD44, A2M, ICAM1, SPANXD, TANGO6,
ITM2A, RFTN1, CCN2, COL12A1, PABPC4L, ZCRB1, CCDC9B, SLC7A11, SLC16A12, CARMIL1, TESC, AFAP1L1, SPATA6, ENTREP1, LINC00515, ZIC4, LYPD1, KPNA4, POLR2M, SELENOF, SDF2L1, MYO1B, COLEC11, HBA2, PTGS1,
TBC1D8B, PDGFRB, CAST, IFI27L1, S100A13, ERAP1, RGMA, C4A, CTHRC1, WLS, BIN2, CKS1BP6, ABHD5, ESRRG, TMEM243, CTSS, VWA2, DHRS3, SLC40A1, NPHS2, JCAD, CALD1, TERF1, GPBP1L1, HLA-DRA,
TBX3, VSX1, CENPE, CAVIN3, VWF, ADAMTS6, AHSP, HTR3C, FKRP, CYTH4, APOL6, TST, MERTK, KCNE3, ZDHHC22, SOX13, FGFR1, MTMR10, CCNE1, LHFPL3, PLEK, TXLNB, CIROZ, HLA-C, SLC25A52,
H2AJ, MFNG, TEDAR, ECSCR, LPAR1, ACYP2, ODAD2, TMEM35B, CAPN3, SLC25A37, CCR1, HLA-B, HBA1, CTSG, LOC100129455, CEP43, TMC6, OLFML3, COPS9, RIGI, SNX2, AQP1, GSDMD, CCDC102A, RCSD1,
ACADS, SPANXA1, GIMAP6, STIMATE, FOXL2, RNASET2, SLFN12, ANKRD6, C2, FCMR, RASGRP3, MAN1A1, SRGN, PHYHIPL, HMBS, PHTF1, PLAU, C1QA, RGS16, LACTB2, XKR9, ARHGAP45, SIGLEC8, PDPN, LILRA1,
WSCD1, PAG1, HIGD1B, NDUFAF8, RAB42, PPP4R4, ITPRIPL2, ACSF2, HSPE1, BTG2, LOC645166, PTTG1, FAM181B, MNS1, LCK, KRT1, TNFRSF19, FAM20A, TUSC2, TMED10, VSIG4, KCNV2, CHST9, PMCH, DMRTC1,
INHBB, VEGFA, CT45A6, HS6ST2, IGFLR1, ADM, SLC25A51P1, ARRDC4, RIPK4, CRYBB1, TMT1A, VAMP5, SNX29, TEX14, ARHGAP30, SUMF2, PARP9, GTF2H3, UNC5B, CKS1B, SLC35F3, MYBL1, COL6A2, CAPS2, C12orf60,
BTN2A2, GKAP1, SH3RF1, SSUH2, SLC25A51, SPINK2, ERMAP, CCDC47, ANXA4, FABP5, GDF2, SIX4, FGL2, SMIM3, RASEF, ANKRD29, CDK2AP1, SOD2, ATAD2, ALDH7A1, ZFYVE21, SLC7A7, PAQR8, H3-5, FRMD6,
SHC3, RBPMS2, SAMD9L, FIBCD1, PLIN5, DYSF, ANXA11, FOLR2, MYOZ1, ZEB1, ZFP36, HERC2P4, LOC100132831, CD14, RARRES2, LAT2, C21orf91, PDE8B, MCCC2, DAAM2, CPLX3, SLIRP, DDAH1, KIF12, SLC9A9,
RGPD8, DNAJC16, TFPI, ALAS2, GJD4, GFRA1, IFIT3, MKRN3, RND2, CARMN, PDK4, IMPA2, HCLS1, PLBD1, PRUNE2, VMA21, PTTG2, APLN, LOC283683, TREX1, NUF2, HLA-DPB2, CEP55, CEBPB
